non-membrane spanning protein tyrosine kinase activity
Xenopus laevis, Gene Ontology annotations

Catalysis of the reaction: ATP + protein L-tyrosine = ADP + protein L-tyrosine phosphate by a non-membrane spanning protein.

Identifier: GO:0004715
Parent terms: is a protein tyrosine kinase activity
Aspect: molecular function
Evidence codes: IEA electronic annotation; ISS sequence or structural similarity

Genes annotated directly (1):
- melk.L (maternal embryonic leucine zipper kinase L homeolog): enables, ISS

Genes annotated directly: enables, IEA (55):
- fes.S (FES proto-oncogene, tyrosine kinase S homeolog)
- pkdcc.2.L (protein kinase domain containing, cytoplasmic L homeolog)
- pkdcc.S (protein kinase domain containing, cytoplasmic, gene 1 S homeolog)
- fes.L (FES proto-oncogene, tyrosine kinase L homeolog)
- lyn.L (LYN proto-oncogene, Src family tyrosine kinase L homeolog)
- ptk2b.S (protein tyrosine kinase 2 beta S homeolog)
- ptk2b.L (protein tyrosine kinase 2 beta L homeolog)
- wee1.L (WEE1 G2 checkpoint kinase L homeolog)
- jak1.S (Janus kinase 1 (a protein tyrosine kinase) S homeolog)
- mtor.L (mechanistic target of rapamycin kinase L homeolog)
- tnk2.L (tyrosine kinase, non-receptor, 2 L homeolog)
- fyn.S (FYN proto-oncogene, Src family tyrosine kinase S homeolog)
- abl2.S (ABL proto-oncogene 2, non-receptor tyrosine kinase S homeolog)
- btk.L (Bruton tyrosine kinase L homeolog)
- eif2ak3.S (eukaryotic translation initiation factor 2 alpha kinase 3 S homeolog)
- zap70.L (zeta chain of T cell receptor associated protein kinase 70 L homeolog)
- frk.L (fyn related Src family tyrosine kinase L homeolog)
- syk.L (spleen tyrosine kinase L homeolog)
- srms.S (src-related kinase lacking C-terminal regulatory tyrosine and N-terminal myristylation sites S homeolog)
- abl1.S (ABL proto-oncogene 1, non-receptor tyrosine kinase S homeolog)
- tnk2.S (tyrosine kinase, non-receptor, 2 S homeolog)
- srpk2l.L (tyrosine-protein kinase SRK2-like L homeolog)
- csk.L (C-terminal Src kinase L homeolog)
- tec.S (tec protein tyrosine kinase S homeolog)
- tyk2.L (tyrosine kinase 2 L homeolog)
- hck.L (HCK proto-oncogene, Src family tyrosine kinase L homeolog)
- wee1.S (WEE1 G2 checkpoint kinase S homeolog)
- baz1b.S (bromodomain adjacent to zinc finger domain 1B S homeolog)
- styk1.S (serine/threonine/tyrosine kinase 1 S homeolog)
- fgr.S (FGR proto-oncogene, Src family tyrosine kinase S homeolog)
- jak2.L (Janus kinase 2 (a protein tyrosine kinase) L homeolog)
- pkdcc.2.S (protein kinase domain containing, cytoplasmic S homeolog)
- wee2.L (WEE2 oocyte meiosis inhibiting kinase L homeolog)
- zap70.S (zeta chain of T cell receptor associated protein kinase 70 S homeolog)
- fyn.L (FYN proto-oncogene, Src family tyrosine kinase L homeolog)
- fer.S (fer (fps/fes related) tyrosine kinase S homeolog)
- lck.S (LCK proto-oncogene, Src family tyrosine kinase S homeolog)
- src.L (SRC proto-oncogene, non-receptor tyrosine kinase L homeolog)
- abl2.L (ABL proto-oncogene 2, non-receptor tyrosine kinase L homeolog)
- fgr.L (FGR proto-oncogene, Src family tyrosine kinase L homeolog)
- syk.S (spleen tyrosine kinase S homeolog)
- lck.L (LCK proto-oncogene, Src family tyrosine kinase L homeolog)
- stk16.L (serine/threonine kinase 16 L homeolog)
- tec.L (tec protein tyrosine kinase L homeolog)
- wee2.S (WEE2 oocyte meiosis inhibiting kinase S homeolog)
- baz1b.L (bromodomain adjacent to zinc finger domain 1B L homeolog)
- pkdcc.L (protein kinase domain containing, cytoplasmic, gene 1 L homeolog)
- lyn.S (LYN proto-oncogene, Src family tyrosine kinase S homeolog)
- src.S (SRC proto-oncogene, non-receptor tyrosine kinase S homeolog)
- ptk2.S (protein tyrosine kinase 2 S homeolog)
- csk.S (C-terminal Src kinase S homeolog)
- yes1.L (YES proto-oncogene 1, Src family tyrosine kinase L homeolog)
- frk.S (fyn related Src family tyrosine kinase S homeolog)
- jak1.L (Janus kinase 1 (a protein tyrosine kinase) L homeolog)
- ptk2.L (protein tyrosine kinase 2 L homeolog)
